heme metabolic process
Xenopus tropicalis, Gene Ontology annotations

The chemical reactions and pathways involving heme, any compound of iron complexed in a porphyrin (tetrapyrrole) ring.

Identifier: GO:0042168
Synonyms: haem metabolic process; haem metabolism; heme metabolism
Parent terms: is a porphyrin-containing compound metabolic process; is a pigment metabolic process
Child terms with annotated genes: heme biosynthetic process (14); heme oxidation (2); heme catabolic process (3)
Aspect: biological process
Evidence codes: ISS sequence or structural similarity

Genes annotated directly (1):
- abcb6 (ATP binding cassette subfamily B member 6 (LAN blood group)): acts upstream of or within, ISS

Further genes annotated to more specific terms (17):
- tmem14c (transmembrane protein 14C)
- urod (uroporphyrinogen decarboxylase)
- hmox1 (heme oxygenase 1)
- ppox (protoporphyrinogen oxidase)
- atp5if1 (ATP synthase inhibitory factor subunit 1)
- cox15 (cytochrome c oxidase assembly homolog COX15)
- cpox (coproporphyrinogen oxidase)
- alad (aminolevulinate dehydratase)
- hmbs (hydroxymethylbilane synthase)
- blvra (biliverdin reductase A)
- cox10 (cytochrome c oxidase assembly factor heme A:farnesyltransferase COX10)
- fech (ferrochelatase)
- alas2 (5'-aminolevulinate synthase 2)
- uros (uroporphyrinogen III synthase)
- flvcr1 (FLVCR choline and heme transporter 1)
- hmox2 (heme oxygenase 2)
- alas1 (5'-aminolevulinate synthase 1)
